Organism: Homo sapiens
Source: ENCORI (starBase), predicted sites supported by Argonaute CLIP-seq

Targets (1655):
AACS, AASDHPPT, ABCA1, ABCD1, ABCD3, ABHD12, ABHD13, ABHD14B, ABHD17B, ABHD2, ABL2, ABLIM1, AC010463.1, AC018809.3, AC022384.1, AC027644.4, AC068831.6, AC068946.2, AC069544.1, AC124312.1, AC132217.2, AC135050.2, AC139530.2, ACADVL, ACAP2,
ACOX1, ACSL3, ACSL4, ACTG1, ACVR1, ACVR2B, ADAM10, ADAM11, ADAM22, ADAM23, ADAMTS1, ADAP1, ADARB1, ADAT2, ADCY2, ADCY6, ADCYAP1R1, ADGRF5, ADNP2, ADO, ADPRH, ADRA2A, AEBP2, AFDN, AFF1,
AFF2, AFG3L2, AGFG1, AGO1, AGO4, AGPAT3, AGPAT5, AGRN, AHDC1, AHNAK2, AHR, AHRR, AK2, AK4, AKAP1, AKAP11, AKAP13, AKIRIN1, AKTIP, AL033529.1, AL049844.1, AL121758.1, AL138752.2, AL358113.1, AL358472.7,
AL365205.1, ALB, ALCAM, ALDH3B2, ALG11, ALG13, ALPK3, ALPP, AMER1, AMMECR1L, AMOTL2, AMPD3, ANAPC5, ANKRD50, ANKRD52, ANKS1A, ANXA4, AP001931.2, AP1G1, AP1S2, AP2A1, AP2B1, AP3M1, AP4E1, APC,
APLP2, APPL1, APPL2, AQP4, ARAP2, ARAP3, ARCN1, AREL1, ARF1, ARF4, ARFIP1, ARHGAP35, ARHGEF12, ARHGEF17, ARID1A, ARID3A, ARID4B, ARIH2, ARK2C, ARK2N, ARL13B, ARL6IP1, ARL8B, ARMC8, ARMH3,
ARNT2, ARPC4, ARPC5L, ARPP19, ARRB1, ARRDC3, ASAP1, ASB13, ASB6, ASH1L, ASIC1, ASPH, ATF7, ATG14, ATG4D, ATG9A, ATL2, ATMIN, ATOSB, ATP11A, ATP2A2, ATP2B4, ATP5MJ, ATP6AP2, ATP6V0B,
ATP6V0E2, ATP6V1H, ATP8A1, ATP9A, ATRNL1, ATXN1, ATXN7L3, AUTS2, AXL, B3GAT3, B4GALT2, B4GALT5, B4GALT6, BAALC, BABAM1, BACH1, BAG3, BAZ1B, BAZ2A, BAZ2B, BBS7, BBX, BCAT1, BCCIP, BCL11A,
BCL2L11, BCL2L13, BCL2L2, BCL7A, BCL7B, BCL9L, BCLAF1, BHLHE40, BIRC6, BLCAP, BMPR2, BNIP2, BNIP3L, BPNT2, BRD4, BRK1, BRPF1, BTBD2, BTBD3, BTF3L4, BTG2, BTN3A1, C12orf76, C19orf12, C19orf53,
C1D, C1GALT1, C1GALT1C1, C1orf116, C1RL, C22orf39, C2orf68, C3orf70, C5orf24, C6orf62, C6orf89, CACNA2D2, CADM1, CADM2, CALM1, CALR, CAMSAP1, CAND1, CANT1, CANX, CAP1, CAPRIN1, CASP2, CAST, CASZ1,
CAV2, CBLN2, CBX2, CBX3, CBX5, CCDC149, CCDC6, CCDC80, CCNA2, CCNT2, CCSAP, CCT6A, CD151, CD200, CD276, CD4, CD44, CD47, CD81, CD93, CD99L2, CDC14A, CDC14B, CDC42EP3, CDC42SE2,
CDCA4, CDCA5, CDCA7L, CDCP1, CDH2, CDK1, CDK19, CDK5R1, CDK8, CDKN1B, CDKN2B, CDR2L, CEBPG, CECR2, CELF2, CELSR2, CENPF, CENPO, CENPX, CEP164, CEP170B, CEP350, CEP44, CEP55, CERK,
CERS6, CFL2, CGGBP1, CHD1, CHD4, CHD5, CHD7, CHD9, CHIC1, CHML, CHMP1A, CHMP3, CHTF8, CHUK, CIAO1, CIT, CKAP2, CKMT1B, CLCN3, CLCN6, CLDN12, CLDND1, CLIC4, CLIP4, CLOCK,
CLSTN3, CLTA, CLTC, CMIP, CMTM4, CMTR1, CNIH2, CNIH4, CNOT1, CNOT11, CNOT4, CNOT6, CNOT7, CNOT9, CNR1, COL18A1, COL2A1, COL4A1, COL5A1, COL5A3, COLGALT1, COQ9, CORO1C, COX10, COX19,
COX6A1, COX7B, CPEB3, CPEB4, CPT1A, CPTP, CRAMP1, CREB3L2, CRELD1, CRIM1, CRKL, CRTC3, CSF1, CSF3, CSK, CSNK1D, CSNK2A1, CSRNP1, CSRNP3, CSRP1, CTBP1, CTDSP1, CTDSPL, CTNND1, CTSA,
CTSF, CTSZ, CUX1, CXCL12, CYB561A3, CYB561D1, CYB561D2, CYB5R4, CYBRD1, CYCS, CYP7B1, CYTH1, CYTH3, CZIB, DAZAP1, DBNDD1, DCAF10, DCAF7, DCAKD, DCBLD2, DCK, DCP1A, DCP2, DCTD, DCUN1D2,
DCUN1D3, DCUN1D4, DDAH1, DDN, DDX17, DDX18, DDX3X, DDX49, DDX54, DDX6, DEDD, DENND4B, DENND4C, DENND5A, DENND6A, DEPP1, DERPC, DFFA, DGCR2, DGCR8, DGKD, DHCR24, DHCR7, DHX15, DIAPH1,
DICER1, DIP2A, DIP2B, DIP2C, DIPK2A, DKK1, DLGAP1, DLL4, DLST, DLX1, DMKN, DMPK, DNAJB1, DNAJB12, DNAJB4, DNAJC24, DNM3, DOCK6, DOCK9, DPF2, DPP3, DPP9, DPPA4, DPY19L1, DSC2,
DST, DSTYK, DTNA, DUSP1, DUSP16, DUSP3, DYNLL2, DYNLT1, DYRK1A, DYRK1B, DYRK2, E2F3, E2F7, EBP, EDA2R, EDC3, EDC4, EDEM1, EDEM3, EDNRA, EEA1, EEIG1, EEIG2, EFCAB14, EFHD2,
EFNA3, EFNA4, EFNA5, EFNB2, EGFR, EGR3, EHD4, EIF2AK1, EIF2AK2, EIF4G2, EIF4H, EIF5A2, ELAPOR2, ELF4, ELK4, ELMO1, ELOVL5, EMC1, EMG1, EMP1, ENAH, ENDOD1, ENG, ENSA, EOGT,
EP300, EPAS1, EPB41L1, EPB41L2, EPB41L3, EPB41L5, EPDR1, EPG5, EPHA4, EPN2, EPS15, ERBB3, ERLIN1, ERMP1, ERRFI1, ESR1, ESRP2, ESYT2, ETNK1, ETS1, ETV3, ETV5, EXTL3, EYA3, EZH1,
EZR, F3, FAABTP, FADD, FADS2, FAM13B, FAM234A, FAM43A, FAM47E-STBD1, FAM53C, FAM81A, FASTKD4, FBN1, FBXL16, FBXL3, FBXO10, FBXO11, FBXO17, FBXO21, FBXO28, FBXW10B, FBXW11, FEM1C, FERMT2, FERRY3,
FGF1, FGF2, FGFR3, FHIP2A, FIGN, FKBP5, FKBP9, FLOT2, FLT1, FMR1, FNDC3A, FNDC3B, FOS, FOXF1, FOXK2, FOXP1, FRY, FSCN1, FUT9, FXN, FXR1, FYCO1, FYRD1, FYTTD1, FZD5,
FZD6, G3BP2, GAA, GABPA, GABPB1, GADD45A, GALC, GALNT4, GALNT7, GAP43, GAPVD1, GAS1, GASK1B, GATAD2B, GATD1, GBP3, GFAP, GFOD1, GGA2, GINS1, GLRX5, GLUL, GLYR1, GMFB, GNA13,
GNAS, GNB5, GNG12, GNPDA1, GNPNAT1, GNPTAB, GNS, GOLGA8A, GOLT1B, GORASP2, GPAT4, GPATCH4, GPATCH8, GPCPD1, GPI, GPN2, GPR137C, GPR161, GPR180, GPRC5A, GPRC5B, GPRIN3, GPX3, GPX8, GREM1,
GRK2, GRK3, GTF3C4, GTPBP10, H2AC4, H3-3B, HABP4, HACD2, HACD3, HAS3, HAUS8, HBS1L, HCCS, HCFC1, HDAC7, HDGF, HEATR1, HECA, HECTD2, HERPUD1, HGS, HHEX, HHIP, HIC2, HIF1AN,
HIKESHI, HILPDA, HIPK3, HIRA, HK1, HK2, HLA-B, HLA-C, HLA-DQA1, HLF, HMCES, HMGA2, HMGB3, HMOX1, HNRNPA2B1, HOMER1, HOXC8, HP1BP3, HPS6, HS6ST2, HSP90AA1, HSP90B1, HSPB7, HSPG2, HTD2,
IBA57, ICAM1, ID1, IGF1R, IGF2, IGF2BP1, IGF2BP3, IGFBP5, IGSF3, IKBIP, IKBKB, IL6ST, ILF3, IMP3, INHBB, INKA2, INO80, INSIG1, IP6K2, IPO8, IRF2BP2, IRF4, IRS1, IRX4, IST1,
ITGA11, ITGA3, ITGA5, ITGB8, ITPK1, ITPKB, ITPRID2, ITPRIP, ITSN2, JAG2, JAK1, JAK2, JARID2, JAZF1, JMJD8, JOSD1, KAT6A, KAT7, KBTBD2, KBTBD6, KCNJ8, KCTD2, KDELR2, KDM1B, KDM6B,
KIAA1217, KIAA1549, KIF14, KIF1A, KIF2C, KIF5C, KIT, KITLG, KLC2, KLF12, KLF13, KLF3, KLF4, KLF6, KLHDC10, KLHL18, KLHL21, KLHL5, KMT2A, KMT2E, KPNB1, KREMEN1, KRT8, LAMA4, LAMB2,
LAMP2, LARP1, LARP4B, LASP1, LBR, LCOR, LDB2, LDB3, LDLR, LDOC1, LEPROT, LEPROTL1, LGALS8, LGALSL, LIF, LIFR, LIMD2, LIN28B, LIN9, LIPA, LIPG, LMAN1, LMAN2L, LMBR1, LMBR1L,
LMO4, LMTK2, LNPEP, LNPK, LONRF2, LPCAT1, LPL, LRATD2, LRFN1, LRIG1, LRRC41, LRRC7, LRRFIP1, LSM14A, LTAP1, LTBP1, LTBP2, LTBP4, LTBR, LTO1, LYSMD1, LYSMD2, LYSMD3, LZTR1, LZTS3,
MACIR, MACROH2A1, MAF, MAF1, MAFB, MAFF, MAFG, MAGOHB, MANEA, MAP1B, MAP2K1, MAP2K4, MAP2K7, MAP3K20, MAP3K9, MAPK1, MAPK10, MAPRE3, MAST3, MATCAP2, MATR3, MAU2, MAX, MBNL3, MBOAT2,
MCL1, MDFIC, MED1, MED13L, MEF2A, MET, METTL16, METTL2A, MEX3A, MEX3C, MFF, MFGE8, MFSD6, MGAT4A, MGP, MID1IP1, MIEF1, MIER1, MIMS1, MITF, MLEC, MLLT1, MLLT10, MLLT6, MMD,
MMP15, MMS19, MNT, MOB3A, MOGS, MOSMO, MPC2, MPDZ, MPPED2, MPRIP, MRAS, MREG, MRPL19, MRPL49, MRPL58, MRPS10, MRTO4, MSI2, MTA2, MTAP, MTARC1, MTCL1, MTDH, MTF1, MTMR1,
MTMR4, MTMR6, MTMR9, MTSS2, MVB12B, MXD1, MYBL1, MYO18A, MYO1B, MYO9A, NAA15, NAA30, NAB1, NACC1, NADK, NAGA, NAGPA, NAMPT, NAP1L1, NAP1L4, NAT14, NAV1, NBEAL2, NBL1, NCAM1,
NCAPD2, NCBP2, NCEH1, NCKIPSD, NCLN, NCOA1, NCS1, NDST1, NECTIN1, NEGR1, NEU3, NF1, NFAT5, NFE2L1, NFIX, NFYA, NHSL3, NIBAN1, NIBAN2, NID1, NIN, NIPA1, NKTR, NLK, NMD3,
NME7, NMI, NMT1, NOG, NOL10, NOL4L, NOTCH1, NOVA1, NOVA2, NPEPL1, NPTN, NPTX1, NPY1R, NQO1, NR2C2AP, NRARP, NRAS, NREP, NRGN, NRP1, NSD1, NSD2, NSG1, NSMF, NT5C3A,
NT5C3B, NT5DC3, NUCKS1, NUDCD3, NUDT21, NUDT3, NUDT8, NUFIP2, NUP43, NUP58, NUS1, NXPE3, OAS3, OAZ2, OBI1, OGT, ONECUT2, ORMDL1, ORMDL2, OSBPL11, OSBPL5, OSTF1, OSTM1, OTUD4, OTUD5,
PACS1, PAFAH1B1, PAFAH1B2, PAFAH2, PAG1, PAGR1, PALD1, PALS1, PANK3, PANX1, PARP14, PARP16, PATL1, PBXIP1, PCNX3, PDCD6-AHRR, PDCD6IP, PDE2A, PDE4B, PDE4D, PDE7A, PDE7B, PDHX, PDIA3, PDK4,
PDLIM1, PDLIM5, PDRG1, PDS5A, PDXK, PEA15, PEAK1, PELI1, PEX26, PFAS, PGAP1, PGD, PGR, PGRMC1, PHACTR2, PHACTR4, PHAF1, PHAX, PHB1, PHC2, PHC3, PHF20, PHF3, PHLDB2, PI4KA,
PICALM, PIGA, PIGN, PIGS, PIK3CA, PIK3R3, PIM3, PIP4K2A, PIP4K2B, PITPNB, PKDCC, PKIA, PKM, PLA2G12A, PLAU, PLEKHA6, PLEKHB2, PLEKHH1, PLIN4, PLN, PLPP3, PLXND1, PM20D2, PMAIP1, PNMA1,
PNPLA6, PNPO, PNRC2, POC1B-GALNT4, PODXL, POFUT1, POGK, POLDIP3, POLR1C, PON2, POU3F2, PPARA, PPARD, PPFIA1, PPIB, PPIL4, PPM1B, PPM1F, PPM1L, PPME1, PPP1CB, PPP1R12A, PPP1R13B, PPP1R15B, PPP1R16B,
PPP1R9A, PPP2CA, PPP2R1B, PPP2R2A, PPP2R5C, PPP2R5E, PPP4C, PPP6C, PPP6R1, PPP6R2, PPRC1, PPTC7, PRC1, PRELID3B, PREX1, PRKAA1, PRKAB2, PRKACB, PRKAG2, PRKAR2A, PRKCB, PRLR, PRNP, PRPF40A, PRRC1,
PRRC2C, PSAP, PSD3, PSEN1, PSMD14, PSMD9, PTCH1, PTEN, PTGES3, PTGFRN, PTGS2, PTPN14, PTPN21, PTPN4, PTPRA, PTPRB, PUDP, PURA, PURB, PXMP4, PYGB, QARS1, QKI, RAB11FIP1, RAB11FIP4,
RAB11FIP5, RAB12, RAB14, RAB1B, RAB21, RAB2B, RAB31, RAB34, RAB39B, RAB40C, RAB5A, RAB5B, RAB6A, RABGEF1, RAC1, RAD21, RALGAPB, RALY, RAP2A, RASSF5, RASSF8, RBFOX2, RBM12B, RBM38, RBMXL1,
RC3H2, RCAN2, RCBTB1, RCC1, RCC2, RECK, RELCH, REPIN1, RER1, RERE, RETREG2, REV3L, RFX7, RGMA, RHOF, RHOT2, RICTOR, RIMOC1, RIMS4, RIOK1, RIPK1, RIT1, RLIM, RMND5A, RND3,
RNF112, RNF138, RNF145, RNF152, RNF157, RNF217, RNF24, RNF38, RNF44, RNPEPL1, ROBO1, ROCK1, ROGDI, ROR1, RORA, RP2, RPIA, RPL13, RPP14, RPS6KA2, RPS6KA3, RPS6KC1, RPUSD1, RRM2B, RSBN1,
RSBN1L, RTKN, RTN3, RTN4, RUNX1, RXRA, RXYLT1, S100A16, S1PR1, S1PR2, SACS, SAE1, SAMD10, SAMTOR, SAPCD2, SARM1, SATB1, SBDS, SBF2, SC5D, SCAF11, SCAP, SCARA3, SCARB1, SCARB2,
SCML2, SCN8A, SCOC, SDCBP, SDR39U1, SEC11A, SEC22A, SEC23A, SEC61A1, SECISBP2L, SELENOF, SELENON, SEMA4B, SEMA4C, SENP6, SEPTIN10, SEPTIN2, SEPTIN7, SEPTIN8, SEPTIN9, SERBP1, SERINC3, SERPINB9, SERPINE1, SERTAD2,
SESN2, SESN3, SESTD1, SETD2, SETD7, SF1, SF3B3, SFXN1, SGCB, SGMS1, SGPL1, SGTB, SH2B3, SH3BGRL3, SH3BP2, SH3BP5, SH3BP5L, SH3KBP1, SH3PXD2A, SHE, SHPRH, SIK1, SIK2, SIKE1, SIRT7,
SIX4, SKI, SKP1, SLC12A7, SLC16A10, SLC16A14, SLC1A4, SLC24A2, SLC24A3, SLC25A10, SLC25A39, SLC25A44, SLC2A1, SLC2A14, SLC2A3, SLC35F1, SLC35F6, SLC38A1, SLC38A12, SLC38A2, SLC39A1, SLC39A10, SLC39A13, SLC43A2, SLC44A1,
SLC44A2, SLC4A7, SLC5A3, SLC71A2, SLC7A11, SLC7A14, SLC7A2, SLC7A5, SLC8A1, SLC9A6, SLF1, SLF2, SLTM, SLX9, SMAD2, SMAD3, SMAD5, SMARCA2, SMARCD1, SMC5, SMIM12, SMIM13, SMPD1, SMS, SMURF1,
SMURF2, SNAP29, SNAP91, SNAPIN, SNN, SNRPD1, SNRPN, SNURF, SNX10, SNX25, SNX27, SNX6, SOCS3, SOS1, SOS2, SOX13, SOX5, SP1, SPIN1, SPINDOC, SPIRE1, SPOPL, SPRY2, SPTBN1, SPTY2D1,
SREBF1, SREBF2, SREK1, SRF, SRPK2, SRSF11, SRSF2, SRXN1, SS18, SSH1, SSR3, ST3GAL1, ST3GAL4, ST8SIA3, STARD13, STAT1, STAU1, STBD1, STK10, STK35, STK38L, STK4, STK40, STT3A, STX12,
STX16, STX16-NPEPL1, STX3, STX4, STX6, STXBP1, SUDS3, SULF1, SUMF1, SUMF2, SUN1, SUN2, SUPT16H, SUPT20H, SUPT6H, SURF4, SURF6, SUZ12, SVIL, SYDE1, SYNJ1, SYNPO, SYT1, SYT13, SYT4,
SYVN1, SZRD1, TAF5L, TAGLN2, TANC1, TANC2, TASP1, TATDN2, TAX1BP1, TBC1D25, TBC1D4, TBC1D8, TBL1XR1, TCF4, TCTA, TEAD1, TECPR2, TEK, TENT2, TENT5A, TERF2, TERF2IP, TET2, TET3, TFAP2A,
TFRC, TGFBR2, TGFBRAP1, TGIF2, TGM2, TGOLN2, THEM6, THRB, THSD4, TIMM10B, TIMM23, TIMMDC1, TIMP2, TIMP3, TJP2, TLE4, TMBIM1, TMCO1, TMED10, TMED3, TMED5, TMED7, TMEM127, TMEM129, TMEM144,
TMEM164, TMEM165, TMEM167A, TMEM170A, TMEM178B, TMEM18, TMEM183A, TMEM184B, TMEM200B, TMEM223, TMEM245, TMEM263, TMEM267, TMEM43, TMEM47, TMEM54, TMEM63B, TMEM9, TMEM97, TMEM9B, TMF1, TMOD2, TMSB10, TMSB4X, TMTC3,
TMUB1, TNIP2, TNPO1, TNRC6A, TNRC6B, TNRC6C, TNS1, TOB2, TOM1L2, TOMM5, TOMM6, TOMM70, TOR1AIP2, TOR1B, TOR2A, TP53BP2, TP53INP1, TPP1, TRAF7, TRAK1, TRAK2, TRAPPC10, TRIM11, TRIM2, TRIM23,
TRIM25, TRIM3, TRIM59, TRIM71, TRIOBP, TRIP12, TRNP1, TRRAP, TSC1, TSPAN13, TSPAN17, TSPAN9, TSPYL1, TSTD2, TTBK2, TTC21B, TTL, TTLL12, TTPAL, TTYH3, TUBB6, TUBE1, TUBG1, TUG1, TULP4,
TUSC2, TXLNA, TXLNG, TXNIP, TXNRD1, UAP1L1, UBAP2L, UBE2D1, UBE2D3, UBE2G1, UBE2J1, UBE2K, UBE2L3, UBE2N, UBE2Q1, UBE2S, UBE2V2, UBE2Z, UBE3B, UBE4A, UBN2, UBQLN1, UBR1, UBTF, UBXN1,
UCK1, UCK2, UGCG, UGGT1, UHMK1, ULBP1, ULK1, UNC119B, UNC45B, UNKL, UQCC4, UQCRFS1, UQCRQ, USB1, USP12, USP2, USP22, USP25, USP31, USP32, USP33, USP37, USP38, USP40, USP46,
USP47, USP48, USP6, USP7, USP9X, UTP14C, VAMP4, VCF1, VCPIP1, VEGFA, VEZF1, VGLL3, VKORC1, VMP1, VOPP1, VPS37A, VPS37B, VPS37C, VPS50, VSIG10, VTI1B, WAC, WASHC2A, WASL, WBP11,
WDR3, WDR36, WDR45B, WDR47, WDR59, WDR6, WDTC1, WNT10B, WNT5A, XIAP, XIRP2, XPNPEP3, XXYLT1, YARS1, YOD1, YPEL3, YRDC, YTHDC2, YWHAB, YWHAG, ZBED4, ZBTB16, ZBTB18, ZBTB20, ZBTB33,
ZBTB34, ZBTB41, ZBTB43, ZBTB46, ZBTB47, ZBTB7A, ZBTB8A, ZC3H12C, ZC3H14, ZC3H7B, ZCCHC14, ZCCHC2, ZDHHC16, ZDHHC17, ZDHHC23, ZDHHC24, ZDHHC6, ZDHHC7, ZDHHC9, ZFHX3, ZFPM2, ZFYVE26, ZMAT3, ZMIZ1, ZNF142,
ZNF217, ZNF24, ZNF274, ZNF275, ZNF28, ZNF286A, ZNF292, ZNF319, ZNF324, ZNF365, ZNF385B, ZNF451, ZNF512B, ZNF516, ZNF526, ZNF532, ZNF609, ZNF618, ZNF621, ZNF664, ZNF680, ZNF689, ZNF704, ZNF747, ZNF92,
ZNFX1, ZNHIT1, ZSCAN9, ZSWIM6, ZWILCH

microRNA: hsa-miR-152-3p
